Organism: Homo sapiens
Source: Probes & Drugs

Targets (9):
- KCNH2 (potassium voltage-gated channel subfamily H member 2): biochemical pActivity 4.6
- ACHE (acetylcholinesterase (Yt blood group)): biochemical pActivity 6.08
- NFO: biochemical pActivity 5.2
- LMNA (lamin A/C): biochemical pActivity 5.85
- KDM4E (lysine demethylase 4E): biochemical pActivity 4.4
- NR3C1 (nuclear receptor subfamily 3 group C member 1): biochemical pActivity 4.85
- HSD17B10 (hydroxysteroid 17-beta dehydrogenase 10): biochemical pActivity 4.4
- ALDH1A1 (aldehyde dehydrogenase 1 family member A1): biochemical pActivity 4.45
- BCHE (butyrylcholinesterase): biochemical pActivity 7.27

Compound: VELNACRINE
